Phenotype: FYPO:0010049
Species: Schizosaccharomyces pombe
Database: PomBase single-locus phenotype annotations
Identifier: FYPO:0010049

Genes whose perturbation gives this phenotype (2):
- clr4 (histone lysine H3-K9 methyltransferase (Suv39) Clr4): clr4-IDR-Mut3 (amino_acid_mutation, Not assayed or wild type, Chromatin immunoprecipitation experiment) PMID:40923761; clr4-IDR-Mut2 (amino_acid_mutation, Not assayed or wild type, Chromatin immunoprecipitation experiment) PMID:40923761; clr4-IDR-Mut1 (amino_acid_mutation, Not assayed or wild type, Chromatin immunoprecipitation experiment) PMID:40923761
- ago1 (argonaute): ago1delta (deletion, Chromatin immunoprecipitation experiment) PMID:40923761
